Organism: Homo sapiens
Source: Harmonizome dataset COMPARTMENTS Text-mining Protein Localization Evidence Scores
Set type: cellular component
Association: protein-cellular component associations from automated text-mining of biomedical literature
Measurement: association by text-mining

Genes (72):
ACTR8 INO80C YY1 SMARCA2 SRCAP NFRKB SMARCA4 H2AC7 H2AC14 H2AJ H2AC17 H2AC12 H2AC11 MACROH2A2 H2AC4 H2AC8 H2AZ2 H2AB1 H2AB2 MACROH2A1 H2AC20 H2AC19 H2AC18 KAT8 BAP1
H2AX WDR5 ZNF143 NAP1L1 BATF MCRS1 ADRM1 MCM7 RAD54B UCHL3 CAND1 CAND2 PIF1 MCM2 ATR EP400 MCM5 HCFC1 EBF1 VPS72 RUVBL2 H2AZ1 SUPT6H ATF2 XRCC3
KAT5 IRF4 MCM4 RAD18 ATM CDC7 FOXA2 PAX5 SMC3 RAD21 RAD51 CCND2 XPC ATP11A CDC45 ACTN4 CDT1 PCNA H3-7 H3-3B H3-3A ETS1

Gene set: dna helicase complex
A protein complex that possesses DNA helicase activity. (Gene Ontology, GO_0033202)
